ethoxzolamide
Homo sapiens, DSigDB

Evidence: PubChem bioassay activity

Targets (3):
- NFE2L2 (NFE2 like bZIP transcription factor 2): Ratio Potency (uM) 1.43957 uM
- AHR (aryl hydrocarbon receptor): AhR Potency (uM) 22.8175 uM
- AR (androgen receptor): Ratio Potency (uM) 18.2807 uM
